Disease: Caffeine related disorders
Species: Homo sapiens
Database: DisGeNET, all sources
UMLS: C0236734
Class: Mental or Behavioral Dysfunction

Score 0.1 to 0.3 (3):
- ADORA2A (adenosine A2a receptor)
- CYP1A2 (cytochrome P450 family 1 subfamily A member 2)
- CYP3A4 (cytochrome P450 family 3 subfamily A member 4)

Score below 0.1, mostly text-mined (356):
CYP2C9, CYP2C19, KAT2B, CHAF1A, CYP2D6, ATM, IL6, PIK3CD, CASP3, CYP2B6, IGF1, PIK3CA, PIK3CB, PIK3CG, TNF, NAT2, ACHE, ADORA1, MTOR, RYR1, RYR2, SNCA, TP53, BDNF, CCN2,
CYP2A6, IL10, LYZ, NFE2L2, ABCB1, MAPK1, RPE, SLC2A1, SNAP25, LINC01672, ADA, ACAN, AGT, CRP, CYP2E1, DCX, ELK3, EPHB2, FASN, GRIN2A, IFNG, KNG1, MAPT, NOS3, POMC,
PTPA, PTGS2, RYR3, SHBG, TAC1, TGFB1, TYR, VDR, PPIG, KEAP1, PPARGC1A, REM1, TAS2R10, SLC6A15, EBPL, TAS2R43, ACACA, ACTB, ADH1B, PARP1, ADRB2, AGRP, AIF1, ALB, ALDH3A2,
AMPD1, AMPD2, AMY1A, AMY1B, AMY1C, APOA1, FAS, ATIC, ALDH7A1, ATR, ATRX, BAX, BCL2, BID, DST, BRCA1, BSG, CACNA1C, CALCA, CASP1, CASP2, CASP9, ENTPD1, CDK1, CECR,
CFTR, CGA, LYST, ABCC2, COL2A1, COL4A2, COMT, COX8A, CPT1A, CPT2, CREB1, CRK, MAPK14, CSF3, CTLA4, CTRL, CTSD, CYP1A1, CYP2B7P, CYP2C18, CYP2D7, CYP19A1, DAP, ACE, DLD,
DNAH8, DRD2, LPAR1, EDN1, EEF1A1, EEF1A2, EGFR, EIF4EBP1, ELANE, ELAVL2, EPAS1, EPO, FANCC, FANCD2, FOXM1, FOS, FPR1, FPR2, NR5A1, GABPA, GCKR, GCLC, GLS, NR3C1, GRM2,
GTF2H1, HCRT, HIF1A, HMOX1, HNMT, TLX2, HSD17B1, HSF1, HSPA5, HSPB1, HSPB2, IFI27, IGF1R, IL2, IL17A, IL18, KCNJ5, LEP, LMNA, MAOB, MAP2, MAT1A, MIP, NR3C2, MMP2,
MPI, MTHFR, MYB, NF2, NOS1, NOS2, NT5E, NTRK2, NUCB2, OLR1, PAEP, PAFAH1B1, PRDX1, SERPINE1, PAM, PCNA, PDCD1, PKD1, PKD2, POLD1, PON1, PON3, POR, PPARD, PPARG,
MED1, PRKAA1, PRKAA2, PRKAB1, MAPK3, PRNP, PSMD9, PSMD10, TAS2R38, PVALB, RAD51, RAD52, PRPH2, TRIM27, RHCE, RNPEP, ROS1, RPL17, RPL36A, RPS19, SCN8A, SCT, SFRP1, SRSF3, SGCB,
SI, PMEL, STIL, SLC6A1, SLC6A3, SLC6A4, SLC18A2, SPR, STAT3, TAGLN, TCOF1, TERT, TGFB2, TGFB3, TLR4, TPO, TST, TYRP1, UCP1, UQCRFS1, VEGFA, TRPV1, WAS, XDH, XRCC5,
YWHAB, YWHAE, TRIM25, DNALI1, AIMP2, ANXA9, SUCLA2, NRP1, CDK5R1, NR1I2, SQSTM1, MGAM, HSPB3, ARTN, KLF4, GRAP2, ABCG2, GSTO1, HOMER1, CHST3, TBPL1, GOSR1, CIRSR, BMS1, SPATA2,
BCAP31, SEMA3A, ZNRD2, AHSA1, SLCO1B1, ARID3B, KHDRBS1, DCTN6, JTB, HIBADH, STK38, DOP1A, WDTC1, ARC, CRTC1, SIRT3, SF3B1, NUP62, RNF19A, POLDIP2, LRIT1, FGF21, CSDC2, SLCO1B3, TAS2R4,
TMED5, TMED7, DCTN4, RTRAF, ERRFI1, UGT1A1, TET2, AHI1, HEMGN, CPAP, CHPT1, PNPLA2, AICDA, KLHL1, NLRC4, METTL4, FTO, NAA16, SHCBP1, AGBL2, DHDDS, SLC38A1, FIP1L1, PPP1R1B, SGIP1,
DSCR8, ACCS, ORAI1, UCN2, UBXN11, NLRP3, LRRK2, TPH2, NMS, SLC9B2, TAAR1, SRXN1, GSC, PDIK1L, KLB, ASXL1, RLS1, CRTC2, STAC3, IL27, YTHDF3, TAS2R46, TGM6, TICAM2, SYCE1L,
TMED7-TICAM2, RPL17-C18orf32, SPECC1L-ADORA2A, PERCC1, H3P23, H3P24
